negative regulation of vascular endothelial growth factor signaling pathway (GO:1900747)
Homo sapiens, miEAA, GO Annotations indirect mature

microRNAs (97):
- hsa-miR-30b-5p
- hsa-miR-8065
- hsa-miR-4667-5p
- hsa-miR-30e-5p
- hsa-miR-30c-5p
- hsa-miR-27a-3p
- hsa-miR-637
- hsa-miR-6842-5p
- hsa-miR-4705
- hsa-miR-7110-5p
- hsa-miR-30d-5p
- hsa-miR-6766-5p
- hsa-miR-6752-5p
- hsa-miR-6830-5p
- hsa-miR-450b-5p
- hsa-miR-2117
- hsa-miR-92b-3p
- hsa-miR-4651
- hsa-miR-4284
- hsa-miR-6732-5p
- hsa-miR-103b
- hsa-miR-4257
- hsa-miR-6809-3p
- hsa-miR-27b-3p
- hsa-miR-4682
- hsa-miR-16-5p
- hsa-miR-6745
- hsa-miR-3907
- hsa-miR-26b-5p
- hsa-miR-4424
- hsa-miR-125b-5p
- hsa-miR-507
- hsa-miR-3680-3p
- hsa-miR-92a-3p
- hsa-miR-124-3p
- hsa-miR-101-3p
- hsa-miR-6769a-5p
- hsa-miR-557
- hsa-miR-147a
- hsa-miR-3132
- hsa-miR-6507-3p
- hsa-miR-6810-5p
- hsa-miR-1-3p
- hsa-miR-363-5p
- hsa-miR-129-5p
- hsa-miR-6756-5p
- hsa-miR-3194-3p
- hsa-miR-6805-3p
- hsa-miR-330-5p
- hsa-miR-4289
- hsa-miR-5047
- hsa-miR-130b-5p
- hsa-miR-32-5p
- hsa-miR-4483
- hsa-miR-21-5p
- hsa-miR-326
- hsa-miR-4652-5p
- hsa-miR-197-5p
- hsa-miR-5691
- hsa-miR-6787-3p
- hsa-miR-7-5p
- hsa-miR-30a-5p
- hsa-miR-7155-5p
- hsa-miR-6847-5p
- hsa-miR-103a-3p
- hsa-miR-6511a-3p
- hsa-miR-122-5p
- hsa-miR-4753-3p
- hsa-miR-3144-5p
- hsa-miR-6511b-3p
- hsa-miR-1229-5p
- hsa-miR-6748-5p
- hsa-miR-6818-5p
- hsa-miR-4277
- hsa-miR-1293
- hsa-miR-181a-5p
- hsa-miR-6516-5p
- hsa-miR-24-2-5p
- hsa-miR-338-3p
- hsa-miR-10a-5p
- hsa-miR-107
- hsa-let-7b-5p
- hsa-miR-8077
- hsa-miR-3124-3p
- hsa-miR-1301-3p
- hsa-miR-608
- hsa-miR-7156-3p
- hsa-miR-2114-5p
- hsa-miR-3614-3p
- hsa-miR-3191-3p
- hsa-miR-8089
- hsa-miR-23a-3p
- hsa-miR-148a-3p
- hsa-miR-6769b-5p
- hsa-miR-4700-5p
- hsa-miR-18a-3p
- hsa-miR-1207-3p
